# Cardiac fibroblasts

Organism: Homo sapiens
Source: miEAA, MNDR precursor

microRNAs (1):
hsa-mir-9-1
